Organism: Homo sapiens
Source: PathWhiz, Enrichment Map gene sets

Genes (17):
- LIPA (lipase A, lysosomal acid type)
- HSD17B4 (hydroxysteroid 17-beta dehydrogenase 4)
- CYP8B1 (cytochrome P450 family 8 subfamily B member 1)
- CYP7A1 (cytochrome P450 family 7 subfamily A member 1)
- SLC27A5 (solute carrier family 27 member 5)
- CYP7B1 (cytochrome P450 family 7 subfamily B member 1)
- HSD3B7 (hydroxy-delta-5-steroid dehydrogenase, 3 beta- and steroid delta-isomerase 7)
- CH25H (cholesterol 25-hydroxylase)
- CYP39A1 (cytochrome P450 family 39 subfamily A member 1)
- CYP46A1 (cytochrome P450 family 46 subfamily A member 1)
- SCP2 (sterol carrier protein 2)
- CYP27A1 (cytochrome P450 family 27 subfamily A member 1)
- AKR1C4 (aldo-keto reductase family 1 member C4)
- AMACR (alpha-methylacyl-CoA racemase)
- BAAT (bile acid-CoA:amino acid N-acyltransferase)
- AKR1D1 (aldo-keto reductase family 1 member D1)
- ACOX2 (acyl-CoA oxidase 2)

Pathway: 27-Hydroxylase Deficiency
Identifier: PW000697
